Organism: Canis lupus familiaris
Source: Gene Ontology annotations
Aspect: biological process
Evidence codes: IBA biological aspect of ancestor; IEA electronic annotation

Genes annotated directly (3):
- ANKRD6 (ankyrin repeat domain 6): involved in, IBA
- MDFI (MyoD family inhibitor): involved in, IBA
- STK11 (serine/threonine kinase 11): involved in, IBA

Genes annotated directly: involved in, IEA (5):
DCDC2, GSKIP, ITGA3, SFRP2, TMEM237

Further genes annotated to more specific terms (193):
LATS2, FRZB, SOST, DAAM2, SCEL, GPC3, GNAQ, FZD9, DKK3, RUVBL2, BAMBI, ALPK2, LOC479600, PIN1, DKK2, RSPO2, A0A8I3NCT1, TNKS2, RNF14, TMEM88, PTK7, TRABD2A, TLE7, NKD1, LMBR1L,
ATP6V0C, DAB2, C12orf43, SFRP5, TPBG, SFRP1, DACT1, PLEKHA4, TSC2, SPIN1, PRICKLE1, DAB2IP, HDAC1, SOX30, PPP2CA, CHD8, TMEM198B, TNKS, CCN4, TLR2, WNK1, COL1A1, CCAR2, UBAC2, LZTS2,
RSPO1, OTUD5, CCDC88C, TLE1, UBE2B, HIC1, CCNY, CAV1, GPC5, A0A8I3MC85, NLK, NKD2, WWTR1, RUVBL1, ATP6AP2, FERMT1, EGFR, SALL1, GLI3, SOX9, LRP4, DACT3, SOX4, DKK1, DEPDC1B,
NFATC4, SOX10, GRB10, TMEM132A, VCP, APCDD1L, CYLD, USP34, NOTUM, LOC102152602, NPHP3, AMER1, WNT11, TLE4, TMEM198, CBY1, APC, RSPO4, ADNP, CDON, DIXDC1, GREM1, MUSK, NRARP, TMEM170B,
TNFAIP3, RNF43, FAM53B, LYPD6, ZNRF3, ILK, DKK4, DAPK3, DKKL1, PFDN5, AXIN1, UBR5, PTPRO, TMEM278, NXN, NOG, CAPRIN2, NPHP4, APOE, ZEB2, WDR20, RSPO3, LGR6, RECK, LATS1,
JRK, TAX1BP3, SOX17, MAD2L2, SHISA2, TRABD2B, PPM1N, TGFB1, TLE2, LOC609612, PTPRU, RNF213, WNT3A, BICC1, FRAT1, LZIC, STK3, USP8, XIAP, PSEN1, APC2, WNT5A, MESP1, TERT, ADGRA2,
AMFR, CTNNB1, TMEM131L, SFRP4, TBL1XR1, CRBN, AMER2, USP47, TLE3, NHERF1, CCNYL1, DISC1, PRKN, LGR4, AXIN2, SNAI2, TLE5, GSK3A, LIMD1, SULF2, FRMD8, HHEX, INVS, ZBED3, DDIT3,
TCF7L2, SULF1, GID8, LGR5, KREMEN1, EGF, EGR1, STK4, ZRANB1, MCC, FZD6, AMER3, APCDD1, DRAXIN, GSK3B, CSNK1G2, SDHAF2, LRRK2

GO term: regulation of Wnt signaling pathway
Any process that modulates the frequency, rate or extent of the activity of the Wnt signal transduction pathway.
Identifier: GO:0030111
Synonyms: regulation of frizzled signaling pathway; regulation of frizzled signalling pathway; regulation of Wnt receptor signaling pathway; regulation of Wnt receptor signalling pathway; regulation of Wnt-activated signaling pathway
Parent terms: is a regulation of signal transduction
Regulates: regulates Wnt signaling pathway
Child terms with annotated genes: positive regulation of Wnt signaling pathway (77); negative regulation of Wnt signaling pathway (113); regulation of canonical Wnt signaling pathway (158); regulation of non-canonical Wnt signaling pathway (12)
